# Preexcitation Syndrome

Organism: Homo sapiens
Source: DisGeNET, all sources
Class: Disease or Syndrome

Score 0.1 to 0.3 (12):
PRKAG2, MT-ATP6, MT-CO1, MT-CO3, MT-CYB, MT-ND1, MT-ND2, MT-ND4, MT-ND4L, MT-ND5, MT-ND6, NDUFS2

Score below 0.1, mostly text-mined (8):
- JAG1 (jagged canonical Notch ligand 1)
- APRT (adenine phosphoribosyltransferase)
- BMP2 (bone morphogenetic protein 2)
- CBS (cystathionine beta-synthase)
- LAMP2 (lysosome associated membrane protein 2)
- MFAP1 (microfibril associated protein 1)
- TBX2 (T-box transcription factor 2)
- LOC102724560 (cystathionine beta-synthase like)

UMLS: C0032915
